Premeiotic germ cell, Testis, Testicular Germ Cell Tumor
Homo sapiens, CellMarker 2.0

Cell Ontology: CL:0000586
Papers: MAGE-A4, a germ cell specific marker, is expressed differentially in testicular tumors. Cancer 2001 (PMID 11753951)
Tissue: Testis
Condition: Testicular Germ Cell Tumor

Marker genes (1):
- MAGE-A4: experiment (PMID 11753951)
